Set: interpersonal
Species: Homo sapiens
Database: Harmonizome dataset GeneRIF Biological Term Annotations
Set type: biological term
Association: gene-biological term associations from literature-supported statements describing functions of genes
Measurement: association by literature curation

Genes (7):
- ZNF804A (zinc finger protein 804A)
- OXT (oxytocin/neurophysin I prepropeptide)
- BDNF (brain derived neurotrophic factor)
- ABCA1 (ATP binding cassette subfamily A member 1)
- ARNT (aryl hydrocarbon receptor nuclear translocator)
- COMT (catechol-O-methyltransferase)
- SLC6A4 (solute carrier family 6 member 4)
